congenital myasthenic syndrome 15
Homo sapiens, GenCC gene-disease validity submissions

Identifier: MONDO:0014542

Genes (1):
- ALG14 (ALG14 UDP-N-acetylglucosaminyltransferase subunit): strong (autosomal recessive, Genomics England PanelApp); strong (autosomal recessive, Labcorp Genetics (formerly Invitae)) PMID:23404334 PMID:26870666
